GO term: nucleobase-containing compound metabolic process
Species: Candida tropicalis MYA-3404
Database: Gene Ontology annotations
Description: Any cellular metabolic process involving nucleobases, nucleosides, nucleotides and nucleic acids.
Identifier: GO:0006139
Synonyms: cellular nucleobase, nucleoside, nucleotide and nucleic acid metabolic process; cellular nucleobase, nucleoside, nucleotide and nucleic acid metabolism; nucleobase, nucleoside, nucleotide and nucleic acid metabolism
Parent terms: is a primary metabolic process
Child terms with annotated genes: nucleobase-containing compound biosynthetic process (265); nucleobase-containing compound catabolic process (25); nucleobase-containing small molecule metabolic process (114); nucleic acid metabolic process (378)
Aspect: biological process
Further genes annotated only to more specific terms: 485
Evidence codes: IEA electronic annotation

Genes annotated directly: acts upstream of or within, IEA (15):
CTRG_01218, KEM1, POL2, RAD3, RAT1, POL1, CTRG_04957, ADK1, REV3, KAR4, URA6, CTRG_01256, RRP6, PNP1, POL3
